Organism: Xenopus tropicalis
Source: Gene Ontology annotations
Aspect: molecular function
Evidence codes: IBA biological aspect of ancestor; IEA electronic annotation

Genes annotated directly (1):
- ahsg (alpha-2-HS-glycoprotein): enables, IEA; IBA

Genes annotated directly: enables, IEA (49):
a2m, a2mb, a2ml1c, a2ml1f, a2ml3a, a2ml3a.2, a2ml3a.3, a2ml3a.4, a2ml3a.5, a2ml3b, a2ml3b.2, a2ml3b.3, a2ml3b.4, a2ml3b.5, c3, c4a, c5, cd109, cd109.2, cd109.3, cd109.5, cd109.6, cpamd8, csta, csta.2,
csta.3, cstb, kng1, LOC100170611, LOC100491968, LOC100492134, LOC100492966, LOC100497762, LOC100497914, LOC101730404, LOC101732535, LOC101734099, LOC108646250, LOC116406712, LOC116412043, ovos5a, ovos5b, ovos5c, ovos5d, ovos5e, ovos5f, ovos5h, ovos5j, psmf1

Genes annotated directly: enables, IBA (6):
LOC100038041, reck, LOC100496190, fetub, hrg, fetubl.4

Further genes annotated to more specific terms (72):
agt, ambp, aplp2, app, cast, col28a1, col6a3, col6a5, col7a1, crim1, cst3, cst7, cst8, ctsf, fetubl, itih2, itih3, itih5, itih6, LOC100485348, LOC100488834, LOC100490088, LOC100494615, LOC100498318, LOC101732997,
LOC105945141, LOC105947283, LOC105948230, LOC116406436, LOC116406470, LOC116408737, LOC116410826, LOC116410827, lxn, naip, papln, rarres1, rundc3a, serpina1, serpina10, serpina3, serpina3k, serpina3m, serpinb1, serpinb10, serpinb11, serpinb4, serpinb5, serpinb6, serpinc1,
serpind1, serpine1, serpine2, serpine3, serpinf1, serpinf2, serpinh1, serpini1, serpini2, spink2, spint1, spint2, spock2, spock3, tfpi2, timp1, timp2, timp3, timp4, XB5728872, XB5905938, XB990108

GO term: endopeptidase inhibitor activity
Binds to and stops, prevents or reduces the activity of an endopeptidase.
Identifier: GO:0004866
Parent terms: is a peptidase inhibitor activity; is a endopeptidase regulator activity
Child terms with annotated genes: serine-type endopeptidase inhibitor activity (49); cysteine-type endopeptidase inhibitor activity (25); metalloendopeptidase inhibitor activity (9)
